# positive regulation of leukocyte adhesion to arterial endothelial cell

Organism: Canis lupus familiaris
Source: Gene Ontology annotations
Aspect: biological process
Evidence codes: IEA electronic annotation

Any process that activates or increases the frequency, rate or extent of leukocyte adhesion to arterial endothelial cell.

Genes annotated directly (3):
- ALOX5 (arachidonate 5-lipoxygenase): involved in, IEA
- EPHA4 (EPH receptor A4): involved in, IEA
- TNF (tumor necrosis factor): involved in, IEA

Identifier: GO:1904999
Synonyms: up regulation of leukocyte adhesion to arterial endothelial cell; up-regulation of leukocyte adhesion to arterial endothelial cell; upregulation of leukocyte adhesion to arterial endothelial cell
Parent terms: is a positive regulation of leukocyte adhesion to vascular endothelial cell; is a regulation of leukocyte adhesion to arterial endothelial cell
Regulates: positively regulates leukocyte adhesion to arterial endothelial cell
